BDKRB2
Homo sapiens, Harmonizome dataset Pathway Commons Protein-Protein Interactions

bradykinin receptor B2. This gene encodes a receptor for bradykinin. The 9 aa bradykinin peptide elicits many responses including vasodilation, edema, smooth muscle spasm and pain fiber stimulation. This receptor associates with G proteins that stimulate a phosphatidylinositol-calcium second messenger system. Alternate start codons result in two isoforms of the protein. [provided by RefSeq, Jul 2008] (NCBI Entrez Gene Database, 624)

Link: http://www.ncbi.nlm.nih.gov/gene/624
Set type: interacting protein
Association: protein-protein associations from low-throughput or high-throughput protein-protein interaction data
Measurement: association by data aggregation

Genes (17):
ACE AGTR1 BAG3 GNA11 GRK2 GRK3 GRK4 GRK5 GRK6 GRK7 KNG1 NOS1 NOS3 PRKCA PRKCD PTPN11 SRC
